# tubulin complex assembly

Organism: Sus scrofa
Source: Gene Ontology annotations
Aspect: biological process
Evidence codes: IBA biological aspect of ancestor; IEA electronic annotation

The aggregation and bonding together of alpha- and beta-tubulin to form a tubulin heterodimer.

Genes annotated directly (3):
- TBCA (tubulin folding cofactor A): involved in, IEA; IBA
- TBCB (tubulin folding cofactor B): involved in, IEA
- TBCD (tubulin folding cofactor D): involved in, IEA

Further genes annotated to more specific terms (2):
- TBCC (tubulin folding cofactor C)
- TBCE (tubulin folding cofactor E)

Identifier: GO:0007021
Synonyms: tubulin assembly
Parent terms: is a protein-containing complex assembly
Child terms with annotated genes: post-chaperonin tubulin folding pathway (5)
